# atrioventricular canal morphogenesis

Organism: Macaca mulatta
Source: Gene Ontology annotations
Aspect: biological process
Evidence codes: IEA electronic annotation

The developmental process by which an atrioventricular canal is generated and organized.

Genes annotated directly: involved in, IEA (4):
BMP2, ENG, TBX2, TBX3

Identifier: GO:1905222
Synonyms: atrial canal morphogenesis; atrio-ventricular canal morphogenesis; AV canal morphogenesis; AVC morphogenesis
Parent terms: is a anatomical structure morphogenesis; part of atrioventricular canal development
